# postsynaptic cytosol

Organism: Gallus gallus
Source: Gene Ontology annotations
Aspect: cellular component
Evidence codes: IEA electronic annotation

The region of the cytosol consisting of all cytosol that is part of the postsynapse.

Genes annotated directly: is active in, IEA (11):
SUMO3 UBE2I HOMER1 SENP7 SENP1 KIF5B UBE3A FBXO45 NEDD4 PLCB1 HTT

Identifier: GO:0099524
Parent terms: is a cytosol; part of postsynapse
